Gene set: HP_HYPERINTENSITY_OF_CEREBRAL_WHITE_MATTER_ON_MRI
Species: Homo sapiens
Database: MSigDB 2026.2.Hs, Human Phenotype Ontology
Description: Hyperintensity of cerebral white matter on MRI. A brighter than expected signal on magnetic resonance imaging emanating from the cerebral white matter. [PMID:15576652]
Exact source: HP:0030890

Members (83):
KICS2, ALG2, NOTCH3, SUOX, DDHD2, NKX6-2, GFM2, ODC1, GNB2, RNU4-2, PDP1, ARHGEF15, TRAPPC12, GAA, CYP7B1, ACTA2, MSTO1, NAXE, ACTL6B, KCNH5, PUS3, NEUROD2, B4GALNT1, RAB3GAP2, HTRA1,
PI4KA, CAMK2A, EP300, ZFYVE26, CNBP, SELENOI, CTSA, MTOR, PRORP, TBCK, RARS1, CLN8, LMNB1, IBA57, PYCR2, ABCC9, WARS1, SPG11, TMEM222, UBTF, TREX1, ABHD16A, PAK1, DPYD, SLC39A14,
MMACHC, MPV17, GM2A, TCP1, CYP27A1, AP5Z1, CTDP1, LAMB1, RFT1, PSAP, INTS11, SPG21, CSF1R, CREBBP, COL4A1, ATN1, TM4SF20, PIK3CA, SDHB, NSUN3, STRADA, TRPM3, LEMD2, PTPMT1, AHCY,
RPL10, NEUROG1, CACNA1G, PLP1, SLC18A3, ARSA, CNKSR2, AKT3
